Organism: Bos taurus
Source: Gene Ontology annotations
Aspect: molecular function
Evidence codes: IEA electronic annotation

Genes annotated directly (1):
- TNFRSF10D (tumor necrosis factor receptor superfamily, member 10d, decoy with truncated death domain): enables, IEA

GO term: TRAIL binding
Binding to TRAIL (TNF-related apoptosis inducing ligand), a member of the tumor necrosis factor ligand family that rapidly induces apoptosis in a variety of transformed cell lines.
Identifier: GO:0045569
Synonyms: Apo-2L binding
Parent terms: is a protein binding
